Organism: Schizosaccharomyces pombe
Source: Gene Ontology annotations
Aspect: cellular component
Evidence codes: IDA direct assay

Genes annotated directly (2):
- mam2 (pheromone p-factor receptor Mam2): is active in, IDA (existence overlaps cellular response to pheromone) PMID:27020743
- slm1 (cytoskeletal signaling protein): is active in, IDA (existence overlaps conjugation with cellular fusion) PMID:28410370

Further genes annotated to more specific terms (8):
- cdc42 (Rho family GTPase Cdc42)
- dni1 (tetraspan protein, claudin Dni1)
- dni2 (claudin-like protein Dni2)
- gpa1 (G-protein alpha subunit)
- mam1 (M-factor transmembrane transporter Mam1)
- map3 (pheromone M-factor receptor Map3)
- prm1 (conjugation protein Prm1)
- ste7 (meiosis specific arrestin family membrane adaptor Ste7)

GO term: mating projection membrane
The portion of the plasma membrane surrounding a mating projection, the projection formed by unicellular fungi in response to mating pheromone.
Identifier: GO:0070250
Parent terms: is a cell projection membrane; part of mating projection
Child terms with annotated genes: mating projection tip membrane (8)
